hsa-miR-661
Homo sapiens, Harmonizome dataset TargetScan Predicted Nonconserved microRNA Targets

microRNA 661. microRNAs (miRNAs) are short (20-24 nt) non-coding RNAs that are involved in post-transcriptional regulation of gene expression in multicellular organisms by affecting both the stability and translation of mRNAs. miRNAs are transcribed by RNA polymerase II as part of capped and polyadenylated primary transcripts (pri-miRNAs) that can be either protein-coding or non-coding. The primary transcript is cleaved by the Drosha ribonuclease III enzyme to produce an approximately 70-nt stem-loop precursor miRNA (pre-miRNA), which is further cleaved by the cytoplasmic Dicer ribonuclease to generate the mature miRNA and antisense miRNA star (miRNA*) products. The mature miRNA is incorporated into a RNA-induced silencing complex (RISC), which recognizes target mRNAs through imperfect base pairing with the miRNA and most commonly results in translational inhibition or destabilization of the target mRNA. The RefSeq represents the predicted microRNA stem-loop. [provided by RefSeq, Sep 2009] (NCBI Entrez Gene Database, 724031)

Link: http://www.targetscan.org/cgi-bin/targetscan/vert_70/targetscan.cgi?mirg=hsa-miR-661
Set type: microRNA
Association: target gene-microRNA associations predicted using nonconserved miRNA seed sequences
Measurement: association by computational motif search

Genes (971):
AASS, PDCD2, SNAI3, EXPH5, MANBA, NFYC, SAA2, CDSN, INHBE, TSN, INHBC, ANK3, MFHAS1, CSAG1, RCOR2, ROR1, IL17RA, WT1, CYSRT1, KIF1C, PCDH10, ATP10B, POLR2D, SGSH, RHBDL2,
AMACR, ZNF597, PSORS1C2, CFAP61, TAOK2, UCHL1, PRR14, ZNF83, BPNT2, EIF2B3, TMEM185B, TTC38, CPPED1, PDZK1IP1, CRYBB1, SNTB1, APOL6, LRCOL1, STK32A, MRPL43, ZC3H3, TBC1D30, CEACAM8, NCCRP1, ICOS,
BCAN, CAND2, TCEANC, ETV3L, EVPL, NUDT16, FHL2, COA7, MED23, TCEA3, KRTAP5-9, MPZL1, LRIF1, ADAM12, MKNK2, FAM221B, PLAUR, CSF2RA, ARHGAP25, P2RY8, AIPL1, GRIP2, IL17REL, PALM3, PPIE,
MPZ, ATOH8, FAM218A, AP5Z1, PABPN1L, FGFRL1, SMOC1, CX3CL1, PDYN, RBP1, RCN3, SNRPB2, SNRNP25, DSTYK, GSTM5, IL23A, ZNF93, ZNF551, ABTB2, ADARB1, ENSA, KIAA0753, DLX4, KRT6A, CHRNB2,
BTN2A2, FOXRED1, DNAAF3, SLC30A8, VOPP1, BOC, KCNAB2, HOXA1, SHROOM4, RASD2, UBTD1, SYVN1, CSPP1, GPR37L1, LY6H, SBF2, SLC41A2, CARNS1, PLOD1, ST3GAL3, PNPLA5, ABHD10, SMIM29, APRG1, KIAA0040,
IP6K2, MYOC, KRT81, BCAT2, DAZAP1, EFNB3, CLDN19, BEST4, METTL6, PBXIP1, CCDC61, MCM5, RBBP8NL, PCLAF, JPH1, PIK3R6, MAB21L3, TICAM1, FAM131C, CREG1, B3GAT1, MNMIP1, ANKLE1, GCM1, KLHDC7A,
HR, BACH2, TRPV6, SCAP, B3GALT5, RAP1GAP, TRIM47, SBSPON, DGCR8, ASPH, KCNC1, PSMF1, RALBP1, RAD51B, KCNS2, AP2A2, MISO1, SIX1, WSCD2, EPX, NR2E3, TCTA, PRTFDC1, GALNT9, SEC14L4,
HOXC6, LPAR2, ATP11AUN, MLH3, TRPC4AP, CENPBD1P, PTPN6, ARHGEF33, EPHA8, TPPP3, CLDN5, PRKN, SLC25A29, LRRC25, ARHGEF4, GNMT, FAM120C, PTGDR2, NUMBL, RNPEPL1, SHMT2, HDAC11, SUSD2, VSIR, PLCB2,
SLC22A31, PKLR, LIMD2, ATP5MC2, C1RL, POLM, LINGO3, CXCL12, DPP9-AS1, NHLH1, PTPRH, BRD9, IGSF9, RIC1, PPAN-P2RY11, SYT8, KCNQ3, VCL, PNP, CIAPIN1, MPL, ABTB3, CIDEB, GBA1, TTLL11,
PARP12, FSTL3, SPG7, SIK1, NUP62, SPOUT1, KCNN1, GJD4, TSPAN11, ZDHHC22, CD7, FRMD1, PRIM2, NIBAN2, ZNF875, TP73, PRELP, SCMH1, DCAF4L1, MYRF, LINC02908, P2RY11, LAMC2, TMEM174, TXN2,
INTS11, GPSM3, ZNF710, RPRD1A, LCORL, ARID5B, C15orf62, VEGFB, JAKMIP3, ATPAF1, SLC22A13, DAGLA, ARHGAP40, DIRAS2, CEACAM19, RIPK1, DHX37, POTEG, FZD4, PYGB, NRG2, RNF220, KRT40, CNTN2, HCAR3,
POTEH, PDCD1, LRRC32, LIN54, XTBD1, METTL16, FXYD6, PTPN18, RAB15, LINC01565, NT5C2, C1orf210, SLC31A2, HNF4A, CYP26B1, RBM19, C1QTNF8, CSRNP2, FAM180B, TOR4A, COPS8, XRRA1, HSD17B6, MTSS2, TELO2,
NUDC, STX1A, ASB8, RNF170, SCAMP4, WNT10B, PLA2G2F, NCLN, ITPR3, EEIG1, SLC12A9, C19orf48P, SEMA3F, GREB1, FANCE, IP6K3, KCNG4, NF1, SH2D7, MLEC, MUC21, ARHGEF16, TWNK, CCT5, GABRA3,
AGFG2, SOWAHA, TIGD6, GJB4, KLHL3, GRINA, CD164L2, TMCC3, CALB2, BIN1, TPSB2, TNFRSF8, RDH11, STX7, MTMR10, SFTPA1, CD320, SLC25A1, ERC1, PRDM15, DOK2, NUDT12, GATA1, EPN3, STAC2,
ARRDC1-AS1, PNPLA3, FGFR3, FAM234A, CACNA1B, DBNDD1, LARS2, RUSF1, BABAM2, MUC6, TMEM240, TNNT2, FEM1A, MICALL1, CACNA1H, MGME1, UBE2M, ADAM22, ARHGEF11, MCMBP, VIT, ALG12, MPEG1, BSDC1, RABL2A,
PLEKHG5, SNAI1, FGF11, SSR3, MGAT5B, ZFP41, CBX6, PSMB2, AFF3, TBC1D13, CALML3, TMEM250, RIPK2, PLA2G6, PKD1, HOXA7, JPH4, PLA2G3, MAP10, LMTK2, CTXN2, KLHL11, CARD6, F13A1, MAPT,
NDEL1, APC, RPAIN, NGB, AFG1L, LRRN4CL, NDUFA7, LHPP, ZNF486, CEP57, MRPL11, S100P, ATP10A, HSPB6, SCUBE1, BATF2, AGXT, IGSF9B, SNX18, HCAR2, FCSK, RALGAPA2, SLC52A1, PLA2G4F, RAPGEF1,
NKX3-2, TOM1L2, PTP4A1, CTNS, MBOAT1, PCARE, STYXL1, TMC8, DPYSL4, FABP3, PPM1L, LCMT2, SNX8, DIPK1B, FAM181A, IL2RA, MGRN1, MYH9, NUBP2, LRIG2, CTU1, FARP1, RGS19, SYNPO, C5AR1,
BICDL1, NFIC, PRIMA1, ARHGAP23, RAB40C, IBA57, SFTPA2, GTPBP1, AOPEP, SAPCD2, IGFBP5, MCHR2, IGDCC4, AKNA, TTLL12, KLHL25, TBL1Y, SLC2A6, SLC6A17, CCL25, VSTM2L, SUN2, CHD5, AACS, ZSCAN25,
SPINK7, CFL1, MOB3A, CSDC2, FAH, POTEM, SPNS2, TPD52L1, MON2, CACNB4, GRHPR, ZNF276, LBX2, KIAA1191, CIAO3, C9orf152, TLR6, CXCL17, RRP9, ATP2B2, TDRD5, SLC13A5, SENP1, ALAS1, DGLUCY,
SCD5, TSTD2, ZMYM3, ERMAP, ERCC1, NKAIN2, JPH2, MIOX, MAB21L4, SHOX, SULT1C2, KLHDC7B, EVI5L, STRA13, CYP11B2, SLC25A43, SLC25A42, HLA-E, HTRA3, VPS39, POU6F1, C16orf90, FRMD8, JAK3, PCBD2,
PHLPP1, FBXL7, TIMELESS, CASKIN2, DIRAS3, CRHR2, NAV3, BAHCC1, DGKD, HOXB3, DNAL1, POLR1A, PLA2G2D, LRRC14, CRB2, NDRG4, NAA40, MMD2, NCAPH, UQCC3, TMEM130, ZNF501, MCCD1, HYAL1, MED22,
CUL2, HHLA1, SLC3A2, KCNN3, ELAVL1, ANKRD34C, DOT1L, OASL, CDHR1, GDNF, PCYT2, CACNA1I, CNPPD1, TMEM62, POLR2J3, ATF3, FASTKD4, STK4, MARCHF5, UPF1, GPS2, ABHD11, MESD, FTMT, STK24,
SERAC1, CMTM4, RALY, HEY2, LY6G6C, CCDC172, ZC3HAV1L, GABRE, ATXN1L, SIAE, DPYSL3, KLHL22, DMWD, KRT75, KRT74, CARMIL1, MARVELD2, TUSC2, DTNA, VENTX, ASXL2, GEMIN7, PROM2, APCDD1L, SINHCAF,
DEPDC5, KNDC1, ADAM11, PEDS1, SPINT1, ACTR1A, ZNF621, CYC1, AP3D1, ZNF586, XKR4, CD3G, GFAP, SEC14L1, SLC25A4, SLC36A4, ITPKB, ARFGAP2, C22orf46P, ZNF530, TNFRSF10B, CTRL, RSPO4, CRTAP, PNMA2,
ATP6V1F, SLC27A4, SPECC1, IFT81, MMP14, LIX1L, QTGAL, RELL1, GRAMD2A, ZBTB3, CRP, CASTOR1, DRC11, MYO10, CLDN22, CLXN, CCNI2, COL9A2, CHST7, SLC9A9, SLC45A3, ULK3, SYNDIG1L, CIT, MUS81,
C10orf67, ACE, GPR68, TMEM127, STXBP1, ZNFX1, CRCP, SLC39A8, NTRK3, CCDC136, FIBCD1, ARFIP2, SHISAL1, ACAA1, KBTBD13, TRIM44, NDUFA11, SACK1F, KMT5A, MED18, PIGW, SGCA, XRCC2, BEND2, CABP4,
IP6K1, FLYWCH2, MED20, CHCHD7, DPY19L3, ITGAX, TMEM115, TMEM200B, SAPCD1, RNASE4, ODAD1, ANKS4B, SLC2A1, ANKRD53, KLK10, NHLRC4, ZDHHC23, PTER, TAP2, FCRL4, THRA, AEN, GDAP1, ENPP7, SEPTIN8,
CHEK1, CCL22, FAM222B, NPC1L1, NTSR1, FANCD2, ZNF319, CD300A, DNAJB6, C19orf25, THEM4, DCUN1D3, LRRC55, C10orf71, FAM131B, HOXD1, POLDIP2, FBLN7, FHL3, MUC20, ZBTB38, SH3RF3, GPI, ZNF397, MCPH1,
PPP1R8, ZFP64, BIRC3, MTG2, UBQLN4, AVL9, TCTN2, PGBD5, POLR3A, EXOC8, GMNC, TMED5, SIPA1L3, ANKRD1, MAP3K3, HOXB1, DDX42, RCC2, ANAPC15, SELENOO, LGALS9B, SMNDC1, HIF3A, CHDH, RHOC,
TMPPE, PIK3C2B, H2AB1, LINGO1, SERTAD3, H2AB3, TMEM53, EPHA3, EFR3B, PPP2R3A, TMEM169, AK4, OGDH, NAIF1, S1PR5, FST, YPEL4, MTNAP1, DAAM2, CXCL16, NAGLU, SLC35H1, CA14, GPRC5C, KCNE1,
PRRT1, UMPS, STC1, KIF27, ESR1, SF3A3, DNAJC28, SEMA4G, KCTD10, FBXO9, RB1, MRPL42, HADHA, ORAI3, MAST3, FRG2, GPR4, CCSAP, CDHR5, ZCCHC4, UNC13B, P2RX6, PHACTR3, NHEJ1, PDCL,
GLRX3, C16orf54, ALOXE3, DPH2, OTX1, FAM168A, NLGN2, CALHM1, SSH3, FCAR, CDK5R1, LOC253044, TPD52L2, DIO2, PLCB1, MELTF, TAF8, RMI1, LGALS9C, ARCN1, RNF224, LGALS9, MRTO4, SLC12A8, ABHD14B,
VAT1L, RPL28, GNPDA1, PCSK9, TRIOBP, GPC4, GSTZ1, SLC11A2, SKA1, ORMDL3, TMED9, MSRB1, ADAMTS6, ZNF221, MSMB, CCDC24, RPS20, TP53TG3C, ITGA10, TP53TG3B, CCDC97, IL12RB1, RBM34, MORN3, DLGAP2,
EIF4E, ZNF461, CYB5R1, GPRC5A, SPATA4, FKBP5, WFDC8, AJUBA, VPS52, SACK1H, ZNF713, RALGPS1, UBL4A, SETD1B, KIFC3, SPEG, RPL10, CATSPERG, C1orf115, VAMP1, TCP11, GANC, ZNF793, ZNF69, ASPHD1,
TMEM92, PFAS, KCNK7, ATF6B, IRF4, LMAN2, MTFMT, USP33, CPN2, STARD5, AGTRAP, REEP6, CLBA1, PCDHGA9, GRAPL, SLC9B2, LPAR3, PCDHGA1, IFITM10, PGGHG, SCN3B, ANKS1B, PTPA, CLEC2D, IPO4,
ARRB1, SEPHS2, PAQR5, TBC1D25, PCDHGA3, NINJ1, PIGR, CLTCL1, FBXO41, ILDR2, FBXO3, TBX1, ERAS, PCDHGA10, CDX1, SYCE2, ZNF169, PTPRT, ZNF280B, XPNPEP2, LAPTM5, ISY1, PCDHGA6, PCDHGA7, VANGL2,
PCDHGA2, PCDHGA8, PCDHGA4, PCDHGA5, RAB18, SHISA9, SOX12, WDR6, ACADSB, PCDHGB3, RPP38-DT, PRKCSH, ZNF554, PARP10, PTCHD3, CYP27B1, MPPED2, CLEC16A, CLEC7A, PRDM2, TEDC1, PCDHGA12, PCDHGA11, PCDHGC3, PCDHGC4,
PCDHGC5, ARL8A, ZNF672, PCDHGB4, TERF2, STPG4, MDM2, MGMT, ZNF771, ZFYVE27, GLYATL1, NCOA5, SLC38A7, PCDHGB2, PCDHGB1, LHX3, SLC12A3, PCDHGB7, PCDHGB6, PCDHGB5, G6PC2
